GO term: transmembrane transport
Species: Escherichia coli K-12
Database: Gene Ontology annotations
Description: The process in which a solute is transported across a lipid bilayer, from one side of a membrane to the other.
Identifier: GO:0055085
Synonyms: membrane transport
Parent terms: is a transport; is a cellular process
Child terms with annotated genes: glycerophosphodiester transmembrane transport (3); amino acid transmembrane transport (80); xenobiotic transmembrane transport (5); antimonite transmembrane transport (1); nitrate transmembrane transport (2); polyol transmembrane transport (20); glycerol-3-phosphate transmembrane transport (5); tetracycline transmembrane transport (3); carbohydrate transmembrane transport (111); monoatomic ion transmembrane transport (170); phosphate ion transmembrane transport (10); vitamin transmembrane transport (9); oligopeptide transmembrane transport (35); alkanesulfonate transmembrane transport (6); azole transmembrane transport (9); xenobiotic export from cell (26); protein transmembrane transport (41); ammonium transmembrane transport (1); purine-containing compound transmembrane transport (7); pyrimidine-containing compound transmembrane transport (10); import across plasma membrane (124); export across plasma membrane (35); export across cell outer membrane (14); nucleoside transmembrane transport (9); nucleotide transmembrane transport (1); arsenate ion transmembrane transport (1); polyamine transmembrane transport (12); sulfate transmembrane transport (7); carnitine transmembrane transport (2); carboxylic acid transmembrane transport (89)
Aspect: biological process
Evidence codes: EXP inferred from experiment; IBA biological aspect of ancestor; IDA direct assay; IEA electronic annotation; IMP mutant phenotype; ISM sequence model; NAS non-traceable author statement; RCA reviewed computational analysis

Genes annotated directly (27):
- yqjA (DedA family protein YqjA): acts upstream of or within, EXP PMID:24277026; IMP PMID:24277026 | involved in, IEA; IBA
- ynjC (putative ABC transporter membrane subunit YnjC): involved in, NAS PMID:18634750; IEA
- ydcU (putative ABC transporter membrane subunit YdcU): involved in, NAS PMID:18634750; IEA
- ycjN (putative ABC transporter periplasmic binding protein YcjN): involved in, NAS PMID:18634750
- cynX (cyanate transporter): acts upstream of or within, RCA PMID:9529885 | involved in, IEA
- yhjX (putative transporter YhjX): acts upstream of or within, RCA PMID:23222720 | involved in, IEA
- nimT (2-nitroimidazole exporter): acts upstream of or within, RCA PMID:9529885 | involved in, IEA
- yphD (putative ABC transporter membrane subunit YphD): involved in, NAS PMID:18634750; IEA
- ycjP (putative ABC transporter membrane subunit YcjP): involved in, NAS PMID:18634750; IEA
- ycjO (putative ABC transporter membrane subunit YcjO): involved in, NAS PMID:18634750; IEA
- mdtP (putative multidrug efflux pump outer membrane channel): involved in, NAS PMID:19429622; IEA; IBA
- yajR (putative transport protein YajR): acts upstream of or within, ISM PMID:23950222 | involved in, IEA
- yphF (putative ABC transporter periplasmic binding protein YphF): involved in, NAS PMID:18634750; IEA
- ydcS (putative ABC transporter periplasmic binding protein/polyhydroxybutyrate synthase): involved in, NAS PMID:18634750
- yijE (cystine exporter): acts upstream of or within, RCA PMID:11432728
- yghB (DedA family protein YghB): acts upstream of or within, EXP PMID:24277026; IMP PMID:24277026 | involved in, IEA; IBA
- mdtO (putative multidrug efflux pump subunit MdtO): involved in, NAS PMID:19429622; IEA
- yrbG (putative transport protein YrbG): acts upstream of or within, RCA PMID:11259419 | involved in, IEA
- ydcV (putative ABC transporter membrane subunit YdcV): involved in, NAS PMID:18634750; IEA
- tehA (tellurite resistance protein): acts upstream of or within, IDA PMID:9021204 | involved in, IEA
- yphE (putative ABC transporter ATP-binding protein YphE): involved in, NAS PMID:18634750
- mdtN (putative multidrug efflux pump membrane fusion protein): involved in, NAS PMID:19429622; IBA; IEA
- ynjD (putative ABC transporter ATP-binding protein YnjD): involved in, NAS PMID:18634750
- yjfF (galactofuranose ABC transporter putative membrane subunit YjtF): acts upstream of or within, RCA PMID:9593292 | involved in, IEA
- ytfR (galactofuranose ABC transporter putative ATP binding subunit): acts upstream of or within, RCA PMID:9593292
- ydcT (putative ABC transporter ATP-binding protein YdcT): involved in, NAS PMID:18634750; IEA
- ynjB (putative ABC transporter periplasmic binding protein YnjB): involved in, NAS PMID:18634750

Genes annotated directly: involved in, IEA (294):
aaeB, acrA, acrB, acrD, acrE, acrF, actP, adeP, adeQ, adiC, alsC, ampG, ansP, appB, appC, aqpZ, araH, aroP, artM, artQ, bcr, betT, btuC, btuD, cadB,
chaA, chiP, citT, clcA, clcB, codB, CopA(Z), corA, cusA, cusB, cvrA, cycA, cydC, cysU, cysW, ddpA, ddpB, ddpC, ddpD, ddpF, dgoT, dinF, dld, dppA, dppB,
dppC, dppD, dppF, dtpA, dtpB, dtpC, dtpD, elfC, emrD, entS, exbB, exbD, exuT, fadL, fecC, fecD, fecE, fepA, fepD, fepG, fieF, fimD, focA, focB, frlA,
fsr, fucP, gabP, gadC, garP, ghxP, ghxQ, glnP, glpF, glpT, gltJ, gltK, gltP, gltS, gsiA, gsiB, gsiC, gsiD, gudP, hisM, hisQ, htrE, kefB, kefC, kgtP,
lacY, lgoT, livH, livM, lplT, lptB, lptF, lptG, lsrC, lsrD, lysP, macA, malE, malF, malG, malK, mdfA, mdtA, mdtB, mdtC, mdtE, mdtF, mdtG, mdtH, mdtK,
mdtL, mdtM, metI, mglB, mglC, mhpT, mmuP, modB, modC, modF, mppA, mscK, mscM, mscS, nanC, nanT, nanX, narK, narU, nhaA, nhaB, nikA, nikB, nikC, nikE,
nirC, oppA, oppB, oppC, oppD, oppF, osmF, panF, pgaA, pheP, phnC, phnD, plaP, potA, potB, potC, potE, potG, potH, potI, proP, proW, proX, proY, pstA,
pstC, punC, puuP, rbbA, rbsC, rsxD, rutG, sapA, sapB, sapC, sapF, sbmA, setA, setB, setC, sfmD, sgrR, shiA, sstT, ssuC, tauA, tauC, tcyL, tcyP, thiB,
thiP, thrP, tolA, tolC, tolR, tonB, trkG, trkH, tsgA, ttdT, uacT, ugpA, ugpB, ugpE, uhpC, uhpT, uidC, uraA, xanP, xanQ, xapB, xylF, xylH, yaaU, yadH,
ybaE, ybaL, ybaT, ybbY, ybdG, ybgQ, ybhI, ybhR, ybiO, ybiR, ybjJ, ybjL, ycaD, ycaM, yddA, ydeE, ydeT, ydfJ, ydgI, ydhK, ydiM, ydiN, ydjE, ydjK, yeaV,
yeeA, yeeO, yegT, yehB, yehW, yehY, yejA, yejB, yejE, yejF, yfaV, yfbS, yfcJ, yfdC, yfdV, yfeO, ygcS, ygiS, ygjI, yhcD, yhdX, yhdY, yhhJ, yhhS, yhjE,
yiaO, yidE, yidK, yihN, yjcE, yjeH, yjeM, yjjP, ynaI, ynfM, yojI, yqcE, yraJ, ytfQ, ytfT, zitB, zntB, znuB, zupT

Genes annotated directly: involved in, IEA; IBA (25):
- ydhP (putative transporter YdhP)
- hsrA (putative transporter HsrA)
- putP (proline:Na(+) symporter)
- dedA (DedA family protein DedA)
- nepI (purine ribonucleoside exporter)
- ydhJ (putative membrane fusion protein YdhJ)
- aaeA (aromatic carboxylic acid efflux pump membrane fusion protein)
- ydeA (putative exporter YdeA)
- xylE (D-xylose:H(+) symporter)
- mdlB (ABC transporter family protein MdlB)
- mdtD (putative multidrug efflux pump MdtD)
- araE (arabinose:H(+) symporter)
- dauA (aerobic C4-dicarboxylate transporter DauA)
- cusC (copper/silver export system outer membrane channel)
- yabI (DedA family protein YabI)
- yebQ (putative transporter YebQ)
- afuC (ABC transporter ATP-binding protein AfuC)
- galP (galactose:H(+) symporter)
- msbA (ATP-binding lipopolysaccharide transport protein)
- araJ (putative transport protein AraJ)
- allW (allantoin transporter)
- emrY (tripartite efflux pump membrane subunit EmrY)
- cydD (heme ABC transporter subunit CydD)
- emrB (multidrug efflux pump membrane subunit EmrB)
- mdlA (ABC transporter family protein MdlA)

Genes annotated directly: involved in, IBA (12):
- melB (melibiose:H(+)/Na(+)/Li(+) symporter)
- fetA (putative iron ABC exporter ATP-binding subunit FetA)
- ompW (outer membrane protein W)
- lolD (lipoprotein release complex - ATP binding subunit)
- ftsE (cell division protein FtsE)
- yihO (putative sulfoquinovose transporter)
- yagG (putative D-xylonate transporter YagG)
- yihP (putative 2,3-dihydroxypropane-1-sulfonate export protein)
- uidB (glucuronide:H(+) symporter)
- ygbN (putative transporter YgbN)
- yicJ (putative xyloside transporter YicJ)
- zntA (Zn(2(+))/Cd(2(+))/Pb(2(+)) exporting P-type ATPase)

Genes annotated directly: involved in, IBA; IEA (5):
arnE arnF rbsB alsB lsrB

Complexes and other annotated entities (13):
- Aliphatic sulfonate ABC transporter complex: involved in, IEA
- Dipeptide ABC transporter complex: involved in, IEA
- LolCDE lipoprotein ABC transporter complex: involved in, IEA
- Molybdate ABC transporter complex: involved in, IEA
- MsbA transporter complex: involved in, IEA
- Peptide ABC transporter complex: involved in, IEA
- Putative amino acid ABC transporter complex: involved in, IEA
- Putative peptide ABC transporter: involved in, IEA
- SdsRQP multidrug transport complex: involved in, NAS PMID:19429622
- YcjNOP ABC transporter complex: involved in, NAS PMID:18634750
- YdcSTUV ABC transporter complex: involved in, NAS PMID:18634750
- YnjBCD ABC transporter complex: involved in, NAS PMID:18634750
- YphDEF ABC transporter complex: involved in, NAS PMID:18634750

Further genes annotated to more specific terms (286):
emrK nupG agaS ybaV glnQ flhB pstS secG fliI frwB btsT thiQ ydiK ompA chbA yebZ tatA ybhS dcuC znuC cyuP yghF macB crcB ppdB
fryB mtr gspE nuoM hycG yidC gspL tauB bglH fhuE ptsH fliJ manY rhtA cysA glnH pitB ybhF fryA yghE rcnA ygaZ fhuC proV lysO
pitA trkA mtlA brnQ glvC sapD caiT metN kdgT hisJ dcuB livF cyoC kup ptsA yiaM nuoG araG fhuF ssuA artJ pstB tdcC leuE glcA
cmtB kdpB ygaH gltL nuoC fliH csgG dctA atpG nuoH ccmE nuoF agaV tatE nuoK yfgO yhjV artI eamB srlE gdx yccA ascF tatB copA
frvA manX emrE nuoJ feoB rhaT yadI secB lamB dhaM mntH ompF frwD kdpF ompN agaB hycC yddL yjhF yneE GspDalpha nuoL xylG livG rbsA
ugpC gntP sgcB gatZ ccmD frvB crr murP motA secD tcyN yhhQ hofC fruA yaaJ gspI artP mntP tsx pntB nuoA atpB agaD lsrA atpA
metQ nuoN atpD cyoB ompC srlB satP argO ptsN fhuB cyoA yjbB kch atpH ulaB yghD npr ccmA fliQ yajC ompL kdpC nupC sgcA chbC
fhuD abgT hyfB gatA malX psuT csgE fliP mgtA cysZ dcuA mngA fliO nlpA gspJ ptsG cysP treB secF bglF eamA tyrP cusF mdtI ccmB
nfrB mscL secA hisP mdtJ sdaC gspC sbp argT araF lldP secY mglA gntU ompG cmtA kbaZ glvB idnT tatC ydcZ atpF hyfI srlA ybhL
cstA tcyJ yhhT manZ motB gatB agaC yddG nuoB yahN ssuB rhtB rhtC fryC frwC potD znuA gspG hyfD yhdZ nagE alsA cyoD tqsA nikD
ccmC pntA flhA nupX tnaB csgF alaE ulaA ptsI hycE ptsP gspF gntT atpE chbB fruB arsB gspH secE ulaC sgcC yiaN fliR emrA tisB
phoE ndh gltI acrZ amtB btuB kdpA yqeG hyfG dsdX nuoE
